Organism: Candida albicans SC5314
Source: Candida Genome Database phenotype annotations

Genes whose perturbation gives this phenotype (3):
- GWT1 (glucosaminyl-phosphotidylinositol O-acyltransferase): gain of function, heterozygous diploid, classical genetics PMID:31611349
- MSU1 (Msu1p): null, homozygous diploid, classical genetics PMID:34143207
- SHY1 (Shy1p): null, homozygous diploid, classical genetics PMID:34143207

Phenotype: resistance to chemicals: increased (gepinacin)
Parent terms: is a resistance to chemicals: increased
